negative regulation of nerve growth factor production
Rattus norvegicus, Gene Ontology annotations

Any process that stops, prevents, or reduces the frequency, rate, or extent of production of nerve growth factor (NGF).

Identifier: GO:0032904
Synonyms: down regulation of nerve growth factor production; down-regulation of nerve growth factor production; downregulation of nerve growth factor production; negative regulation of NGF production
Parent terms: is a negative regulation of neurotrophin production; is a regulation of nerve growth factor production
Regulates: negatively regulates nerve growth factor production
Aspect: biological process
Evidence codes: ISO sequence orthology

Shown not to apply (1):
- Furin (furin (paired basic amino acid cleaving enzyme)): involved in, ISO
